POZ domain binding
Bos taurus, Gene Ontology annotations

Binding to a POZ (poxvirus and zinc finger) domain of a protein, a protein-protein interaction domain found in many transcription factors.

Identifier: GO:0031208
Synonyms: broad-complex, tramtrack, and bric-a-brac domain binding; BTB domain
Parent terms: is a protein domain specific binding
Aspect: molecular function
Evidence codes: IEA electronic annotation

Genes annotated directly: enables, IEA (4):
- ATXN1 (ataxin 1)
- ATXN1L (ataxin 1 like)
- CUL3 (cullin 3)
- ZBTB21 (zinc finger and BTB domain containing 21)
